Organism: Homo sapiens
Source: Human Phenotype Ontology gene annotations

Genes with this phenotype in their diseases (127):
- OPA1 (OPA1 mitochondrial dynamin like GTPase): mitochondrial DNA depletion syndrome 14 (OMIM:621481, 1/1); mitochondrial DNA depletion syndrome 14B (cardioencephalomyopathic type) (OMIM:616896, 1/2)
- FDXR (ferredoxin reductase): multiple mitochondrial dysfunctions syndrome 9B (OMIM:620887, 1/1)
- MECP2 (methyl-CpG binding protein 2): Rett syndrome (ORPHA:778, occasional)
- FASTKD5 (FASTK mitochondrial RNA regulator 5): (OMIM:621431, 1/1)
- NDUFAF5 (NADH:ubiquinone oxidoreductase complex assembly factor 5): Isolated complex I deficiency (ORPHA:2609, very frequent); mitochondrial complex I deficiency, nuclear type 16 (OMIM:618238, 1/1)
- COX10 (cytochrome c oxidase assembly factor heme A:farnesyltransferase COX10): mitochondrial complex IV deficiency, nuclear type 1 (OMIM:220110); mitochondrial complex IV deficiency, nuclear type 3 (OMIM:619046, 2/2)
- NDUFS4 (NADH:ubiquinone oxidoreductase subunit S4): Isolated complex I deficiency (ORPHA:2609, very frequent); mitochondrial complex I deficiency, nuclear type 1 (OMIM:252010, 2/2)
- MT-ND4 (mitochondrially encoded NADH dehydrogenase 4): MELAS (ORPHA:550, frequent); Mitochondrial DNA-associated Leigh syndrome (ORPHA:255210, very frequent)
- FASTKD2 (FASTK mitochondrial RNA regulator 2): mitochondrial complex IV deficiency, nuclear type 1 (OMIM:220110)
- NDUFA1 (NADH:ubiquinone oxidoreductase subunit A1): Isolated complex I deficiency (ORPHA:2609, very frequent)
- NDUFA8 (NADH:ubiquinone oxidoreductase subunit A8): mitochondrial complex I deficiency, nuclear type 37 (OMIM:619272, 1/1)
- TIMM50 (translocase of inner mitochondrial membrane 50): 3-methylglutaconic aciduria type 9 (OMIM:617698, 1/1)
- COA8 (cytochrome c oxidase assembly factor 8): Non-progressive predominantly posterior cavitating leukoencephalopathy with peripheral neuropathy (ORPHA:436271, frequent)
- MT-CO3 (mitochondrially encoded cytochrome c oxidase III): MELAS (ORPHA:550, frequent)
- BOLA3 (bolA family member 3): Multiple mitochondrial dysfunctions syndrome type 2 (ORPHA:401874, occasional)
- NDUFA9 (NADH:ubiquinone oxidoreductase subunit A9): Isolated complex I deficiency (ORPHA:2609, very frequent)
- MT-CO1 (mitochondrially encoded cytochrome c oxidase I): MELAS (ORPHA:550, frequent)
- COXFA4 (cytochrome c oxidase associated subunit FA4): mitochondrial complex IV deficiency, nuclear type 21 (OMIM:619065, 2/2)
- NDUFAF4 (NADH:ubiquinone oxidoreductase complex assembly factor 4): Isolated complex I deficiency (ORPHA:2609, very frequent)
- TRMT10C (tRNA methyltransferase 10C, mitochondrial RNase P subunit): combined oxidative phosphorylation defect type 30 (OMIM:616974, 2/2)
- LYRM4 (LYR motif containing 4): combined oxidative phosphorylation deficiency 19 (OMIM:615595, 1/2)
- SLC31A1 (solute carrier family 31 member 1): neurodegeneration and seizures due to copper transport defect (OMIM:620306, 2/2)
- NDUFAF2 (NADH:ubiquinone oxidoreductase complex assembly factor 2): Isolated complex I deficiency (ORPHA:2609, very frequent); mitochondrial complex I deficiency, nuclear type 10 (OMIM:618233, 1/1)
- HTRA2 (HtrA serine peptidase 2): 3-methylglutaconic aciduria type 8 (OMIM:617248)
- COX6B1 (cytochrome c oxidase subunit 6B1): mitochondrial complex IV deficiency, nuclear type 1 (OMIM:220110); mitochondrial complex IV deficiency, nuclear type 7 (OMIM:619051)
- NDUFB10 (NADH:ubiquinone oxidoreductase subunit B10): Isolated complex I deficiency (ORPHA:2609, very frequent)
- NDUFS7 (NADH:ubiquinone oxidoreductase core subunit S7): Isolated complex I deficiency (ORPHA:2609, very frequent)
- SLC25A4 (solute carrier family 25 member 4): mitochondrial DNA depletion syndrome 12B (cardiomyopathic type), autosomal recessive (OMIM:615418, 1/1); mitochondrial DNA depletion syndrome 12A (cardiomyopathic type), autosomal dominant (OMIM:617184, 6/6)
- TMEM126B (transmembrane protein 126B): Isolated complex I deficiency (ORPHA:2609, very frequent)
- MT-TN (mitochondrially encoded tRNA asparagine): mitochondrial complex IV deficiency, nuclear type 1 (OMIM:220110)
- NDUFA6 (NADH:ubiquinone oxidoreductase subunit A6): Isolated complex I deficiency (ORPHA:2609, very frequent); mitochondrial complex I deficiency, nuclear type 33 (OMIM:618253, 2/4)
- COX8A (cytochrome c oxidase subunit 8A): mitochondrial complex IV deficiency, nuclear type 15 (OMIM:619059, 1/1)
- HMBS (hydroxymethylbilane synthase): LEUKOENCEPHALOPATHY, PORPHYRIA-RELATED (OMIM:620711, 2/3)
- COX20 (cytochrome c oxidase assembly factor COX20): mitochondrial complex IV deficiency, nuclear type 11 (OMIM:619054, 1/1)
- GLRX5 (glutaredoxin 5): spasticity-ataxia-gait anomalies syndrome (OMIM:616859, 2/7)
- SLC13A3 (solute carrier family 13 member 3): leukoencephalopathy, acute reversible, with increased urinary alpha-ketoglutarate (OMIM:618384, 1/2)
- MT-TF (mitochondrially encoded tRNA phenylalanine): MELAS (ORPHA:550, frequent)
- ALDH4A1 (aldehyde dehydrogenase 4 family member A1): Hyperprolinemia type 2 (ORPHA:79101, occasional)
- NDUFAF1 (NADH:ubiquinone oxidoreductase complex assembly factor 1): Isolated complex I deficiency (ORPHA:2609, very frequent)
- NDUFA10 (NADH:ubiquinone oxidoreductase subunit A10): mitochondrial complex I deficiency, nuclear type 22 (OMIM:618243, 1/1)
- MT-ND6 (mitochondrially encoded NADH dehydrogenase 6): MELAS (ORPHA:550, frequent); Mitochondrial DNA-associated Leigh syndrome (ORPHA:255210, very frequent)
- MT-TQ (mitochondrially encoded tRNA glutamine): MELAS (ORPHA:550, frequent)
- NDUFS1 (NADH:ubiquinone oxidoreductase core subunit S1): Isolated complex I deficiency (ORPHA:2609, very frequent); mitochondrial complex I deficiency, nuclear type 5 (OMIM:618226, 3/3)
- MRPS34 (mitochondrial ribosomal protein S34): combined oxidative phosphorylation deficiency 32 (OMIM:617664, 3/4)
- TRAPPC12 (trafficking protein particle complex subunit 12): Early-onset progressive encephalopathy-hearing loss-pons hypoplasia-brain atrophy syndrome (ORPHA:500144, occasional)
- MPV17 (mitochondrial inner membrane protein MPV17): Charcot-Marie-Tooth disease, axonal, type 2EE (OMIM:618400, very rare); mitochondrial DNA depletion syndrome 6 (hepatocerebral type) (OMIM:256810, 1/1)
- RMND1 (required for meiotic nuclear division 1 homolog): combined oxidative phosphorylation defect type 11 (OMIM:614922)
- MT-CO2 (mitochondrially encoded cytochrome c oxidase II): MELAS (ORPHA:550, frequent)
- MT-ND2 (mitochondrially encoded NADH dehydrogenase 2): Isolated complex I deficiency (ORPHA:2609, very frequent); Mitochondrial DNA-associated Leigh syndrome (ORPHA:255210, very frequent)
- MT-TL1 (mitochondrially encoded tRNA leucine 1 (UUA/G)): MELAS (ORPHA:550, frequent); Mitochondrial DNA-associated Leigh syndrome (ORPHA:255210, very frequent); Hypertrophic cardiomyopathy with kidney anomalies due to mitochondrial DNA mutation (ORPHA:324525, occasional)
- MT-TV (mitochondrially encoded tRNA valine): Mitochondrial DNA-associated Leigh syndrome (ORPHA:255210, very frequent)
- RRM2B (ribonucleotide reductase regulatory TP53 inducible subunit M2B): mitochondrial DNA depletion syndrome 8a (OMIM:612075, 2/7)
- NADK2 (NAD kinase 2, mitochondrial): progressive encephalopathy with leukodystrophy due to DECR deficiency (OMIM:616034, 1/1)
- MT-ND3 (mitochondrially encoded NADH dehydrogenase 3): Isolated complex I deficiency (ORPHA:2609, very frequent); Mitochondrial DNA-associated Leigh syndrome (ORPHA:255210, very frequent)
- ECHS1 (enoyl-CoA hydratase, short chain 1): mitochondrial short-chain Enoyl-Coa hydratase 1 deficiency (OMIM:616277, 2/2)
- HPDL (4-hydroxyphenylpyruvate dioxygenase like): neurodevelopmental disorder with progressive spasticity and brain white matter abnormalities (OMIM:619026, 7/12)
- NDUFV1 (NADH:ubiquinone oxidoreductase core subunit V1): Isolated complex I deficiency (ORPHA:2609, very frequent); mitochondrial complex I deficiency, nuclear type 4 (OMIM:618225, 3/3)
- NARS2 (asparaginyl-tRNA synthetase 2, mitochondrial): combined oxidative phosphorylation defect type 24 (OMIM:616239)
- NDUFB11 (NADH:ubiquinone oxidoreductase subunit B11): Isolated complex I deficiency (ORPHA:2609, very frequent)
- GFM2 (GTP dependent ribosome recycling factor mitochondrial GFM2): Combined oxidative phosphorylation defect type 39 (ORPHA:565624, frequent); combined oxidative phosphorylation deficiency 39 (OMIM:618397)
- DNM1L (dynamin 1L): encephalopathy, lethal, due to defective mitochondrial peroxisomal fission 1 (OMIM:614388, 1/3)
- MTFMT (mitochondrial methionyl-tRNA formyltransferase): combined oxidative phosphorylation defect type 15 (OMIM:614947, 3/3)
- MT-TH (mitochondrially encoded tRNA histidine): MELAS (ORPHA:550, frequent)
- NDUFA11 (NADH:ubiquinone oxidoreductase subunit A11): Isolated complex I deficiency (ORPHA:2609, very frequent)
- MT-ND1 (mitochondrially encoded NADH dehydrogenase 1): MELAS (ORPHA:550, frequent); Isolated complex I deficiency (ORPHA:2609, very frequent); Mitochondrial DNA-associated Leigh syndrome (ORPHA:255210, very frequent)
- ATPAF2 (ATP synthase mitochondrial F1 complex assembly factor 2): mitochondrial complex V (ATP synthase) deficiency, nuclear type 1 (OMIM:604273, 1/1)
- AIFM1 (apoptosis inducing factor mitochondria associated 1): Severe X-linked mitochondrial encephalomyopathy (ORPHA:238329, frequent); severe X-linked mitochondrial encephalomyopathy (OMIM:300816, 1/1)
- GFM1 (G elongation factor mitochondrial 1): hepatoencephalopathy due to combined oxidative phosphorylation defect type 1 (OMIM:609060)
- MT-ND5 (mitochondrially encoded NADH dehydrogenase 5): MELAS (ORPHA:550, frequent); Mitochondrial DNA-associated Leigh syndrome (ORPHA:255210, very frequent)
- NDUFB3 (NADH:ubiquinone oxidoreductase subunit B3): Isolated complex I deficiency (ORPHA:2609, very frequent)
- TXN2 (thioredoxin 2): Combined oxidative phosphorylation defect type 29 (ORPHA:478029, very frequent); combined oxidative phosphorylation deficiency 29 (OMIM:616811)
- NUBPL (NUBP iron-sulfur cluster assembly factor, mitochondrial): Isolated complex I deficiency (ORPHA:2609, very frequent); mitochondrial complex I deficiency, nuclear type 21 (OMIM:618242, 1/1)
- NDUFS6 (NADH:ubiquinone oxidoreductase subunit S6): Isolated complex I deficiency (ORPHA:2609, very frequent)
- ATP5PO (ATP synthase peripheral stalk subunit OSCP): mitochondrial complex V (ATP synthase) deficiency, nuclear type 7 (OMIM:620359, 1/1)
- CLPB (ClpB family mitochondrial disaggregase): 3-methylglutaconic aciduria, type VIIB (OMIM:616271, 1/1)
- SLC25A19 (solute carrier family 25 member 19): progressive demyelinating neuropathy with bilateral striatal necrosis (OMIM:613710, 3/3)
- DARS2 (aspartyl-tRNA synthetase 2, mitochondrial): Leukoencephalopathy with brain stem and spinal cord involvement-high lactate syndrome (ORPHA:137898, occasional)
- MT-ATP6 (mitochondrially encoded ATP synthase 6): Mitochondrial DNA-associated Leigh syndrome (ORPHA:255210, very frequent)
- IARS2 (isoleucyl-tRNA synthetase 2, mitochondrial): Leigh syndrome (ORPHA:506, very frequent)
- TIMMDC1 (translocase of inner mitochondrial membrane domain containing 1): Isolated complex I deficiency (ORPHA:2609, very frequent)
- LONP1 (lon peptidase 1, mitochondrial): Pyruvate dehydrogenase E1-alpha deficiency (ORPHA:79243, very frequent)
- MT-TW (mitochondrially encoded tRNA tryptophan): MELAS (ORPHA:550, frequent); Mitochondrial DNA-associated Leigh syndrome (ORPHA:255210, very frequent)
- MT-TS2 (mitochondrially encoded tRNA serine 2 (AGU/C)): MELAS (ORPHA:550, frequent)
- SURF1 (SURF1 cytochrome c oxidase assembly factor): mitochondrial complex IV deficiency, nuclear type 1 (OMIM:220110)
- NAXD (NAD(P)HX dehydratase): NAD(P)HX dehydratase deficiency (ORPHA:555402, frequent)
- SUCLG1 (succinate-CoA ligase GDP/ADP-forming subunit alpha): mitochondrial DNA depletion syndrome 9 (OMIM:245400, 1/1); Fatal infantile lactic acidosis with methylmalonic aciduria (ORPHA:17, frequent)
- NDUFAF8 (NADH:ubiquinone oxidoreductase complex assembly factor 8): Isolated complex I deficiency (ORPHA:2609, very frequent)
- HSD17B10 (hydroxysteroid 17-beta dehydrogenase 10): HSD10 disease, infantile type (ORPHA:391428, very frequent)
- NAXE (NAD(P)HX epimerase): NAD(P)HX epimerase deficiency (ORPHA:555407, frequent); encephalopathy, progressive, early-onset, with brain edema and/or leukoencephalopathy, 1 (OMIM:617186, 6/6)
- SUCLA2 (succinate-CoA ligase ADP-forming subunit beta): mitochondrial DNA depletion syndrome, encephalomyopathic form with methylmalonic aciduria (OMIM:612073, 4/4)
- UQCC2 (ubiquinol-cytochrome c reductase complex assembly factor 2): mitochondrial complex III deficiency nuclear type 7 (OMIM:615824, 1/1)
- SCO1 (synthesis of cytochrome C oxidase 1): mitochondrial complex IV deficiency, nuclear type 1 (OMIM:220110)
- NDUFV2 (NADH:ubiquinone oxidoreductase core subunit V2): Isolated complex I deficiency (ORPHA:2609, very frequent)
- NDUFA12 (NADH:ubiquinone oxidoreductase subunit A12): mitochondrial complex I deficiency, nuclear type 23 (OMIM:618244, 1/1)
- SLC2A1 (solute carrier family 2 member 1): childhood onset GLUT1 deficiency syndrome 2 (OMIM:612126, 3/4)
- TACO1 (translational activator of cytochrome c oxidase I): mitochondrial complex IV deficiency, nuclear type 1 (OMIM:220110)
- MDH2 (malate dehydrogenase 2): developmental and epileptic encephalopathy, 51 (OMIM:617339, 2/2)
- SCO2 (synthesis of cytochrome C oxidase 2): mitochondrial complex IV deficiency, nuclear type 1 (OMIM:220110); cardioencephalomyopathy, fatal infantile, due to cytochrome c oxidase deficiency 1 (OMIM:604377, 3/3)
- COX4I1 (cytochrome c oxidase subunit 4I1): mitochondrial complex IV deficiency, nuclear type 16 (OMIM:619060, 1/1)
- SLC39A8 (solute carrier family 39 member 8): SLC39A8-CDG (ORPHA:468699, occasional)
- MT-TK (mitochondrially encoded tRNA lysine): Mitochondrial DNA-associated Leigh syndrome (ORPHA:255210, very frequent)
- TPK1 (thiamin pyrophosphokinase 1): childhood encephalopathy due to thiamine pyrophosphokinase deficiency (OMIM:614458, 2/5)
- COX15 (cytochrome c oxidase assembly factor COX15): mitochondrial complex IV deficiency, nuclear type 1 (OMIM:220110)
- PDHA1 (pyruvate dehydrogenase E1 subunit alpha 1): pyruvate dehydrogenase E1-alpha deficiency (OMIM:312170, 2/2); Pyruvate dehydrogenase E1-alpha deficiency (ORPHA:79243, very frequent)
- MT-TS1 (mitochondrially encoded tRNA serine 1 (UCN)): MELAS (ORPHA:550, frequent); mitochondrial complex IV deficiency, nuclear type 1 (OMIM:220110)
- FOXRED1 (FAD dependent oxidoreductase domain containing 1): Isolated complex I deficiency (ORPHA:2609, very frequent)
- COQ8A (coenzyme Q8A): Autosomal recessive ataxia due to ubiquinone deficiency (ORPHA:139485, occasional); autosomal recessive ataxia due to ubiquinone deficiency (OMIM:612016, 1/2)
- NDUFB8 (NADH:ubiquinone oxidoreductase subunit B8): mitochondrial complex I deficiency, nuclear type 32 (OMIM:618252, 4/4)
- UQCC3 (ubiquinol-cytochrome c reductase complex assembly factor 3): mitochondrial complex III deficiency nuclear type 9 (OMIM:616111, 1/1)
- NDUFS8 (NADH:ubiquinone oxidoreductase core subunit S8): Isolated complex I deficiency (ORPHA:2609, very frequent)
- FARS2 (phenylalanyl-tRNA synthetase 2, mitochondrial): combined oxidative phosphorylation defect type 14 (OMIM:614946, 1/2)
- NDUFS3 (NADH:ubiquinone oxidoreductase core subunit S3): Isolated complex I deficiency (ORPHA:2609, very frequent); mitochondrial complex I deficiency, nuclear type 8 (OMIM:618230, 1/1)
- PET100 (PET100 cytochrome c oxidase chaperone): mitochondrial complex IV deficiency, nuclear type 12 (OMIM:619055, 10/10)
- PNPT1 (polyribonucleotide nucleotidyltransferase 1): Combined oxidative phosphorylation defect type 13 (ORPHA:319514, frequent); combined oxidative phosphorylation defect type 13 (OMIM:614932, 2/2)
- IBA57 (iron-sulfur cluster assembly factor IBA57): Multiple mitochondrial dysfunctions syndrome type 3 (ORPHA:363424, frequent); multiple mitochondrial dysfunctions syndrome 3 (OMIM:615330, 1/1)
- NDUFB9 (NADH:ubiquinone oxidoreductase subunit B9): Isolated complex I deficiency (ORPHA:2609, very frequent)
- PET117 (PET117 cytochrome c oxidase chaperone): mitochondrial complex IV deficiency, nuclear type 19 (OMIM:619063, 1/1)
- LYRM7 (LYR motif containing 7): mitochondrial complex III deficiency nuclear type 8 (OMIM:615838, 2/2)
- NFU1 (NFU1 iron-sulfur cluster scaffold): Multiple mitochondrial dysfunctions syndrome type 1 (ORPHA:401869, occasional); multiple mitochondrial dysfunctions syndrome 1 (OMIM:605711, 4/4)
- RARS2 (arginyl-tRNA synthetase 2, mitochondrial): pontocerebellar hypoplasia type 6 (OMIM:611523, 1/3)
- NDUFS2 (NADH:ubiquinone oxidoreductase core subunit S2): Isolated complex I deficiency (ORPHA:2609, very frequent)
- ISCA2 (iron-sulfur cluster assembly 2): Multiple mitochondrial dysfunctions syndrome type 4 (ORPHA:457406, occasional)
- COX11 (cytochrome c oxidase copper chaperone COX11): mitochondrial complex IV deficiency, nuclear type 23 (OMIM:620275, 1/2)
- COX14 (cytochrome c oxidase assembly factor COX14): mitochondrial complex IV deficiency, nuclear type 10 (OMIM:619053, 1/1)
- NDUFAF3 (NADH:ubiquinone oxidoreductase complex assembly factor 3): Isolated complex I deficiency (ORPHA:2609, very frequent); mitochondrial complex I deficiency, nuclear type 18 (OMIM:618240, 1/1)
- LRPPRC (leucine rich pentatricopeptide repeat containing): congenital lactic acidosis, Saguenay-Lac-Saint-Jean type (OMIM:220111, 3/3); Congenital lactic acidosis, Saguenay-Lac-Saint-Jean type (ORPHA:70472, very frequent)
- PDHX (pyruvate dehydrogenase complex component X): Pyruvate dehydrogenase E3-binding protein deficiency (ORPHA:255182, very frequent)

Phenotype: Increased CSF lactate
Increased concentration of lactate in the cerebrospinal fluid.
Identifier: HP:0002490
Synonyms: Hyperlactatorachia; Increased cerebrospinal fluid lactate; Increased CSF lactic acid
Parent terms: is a Abnormal CSF lactate concentration
